# dlx4

Organism: Homo sapiens
Source: Harmonizome dataset GeneRIF Biological Term Annotations
Set type: biological term
Association: gene-biological term associations from literature-supported statements describing functions of genes
Measurement: association by literature curation

distal-less homeobox 4. Many vertebrate homeo box-containing genes have been identified on the basis of their sequence similarity with Drosophila developmental genes. Members of the Dlx gene family contain a homeobox that is related to that of Distal-less (Dll), a gene expressed in the head and limbs of the developing fruit fly. The Distal-less (Dlx) family of genes comprises at least 6 different members, DLX1-DLX6. The DLX proteins are postulated to play a role in forebrain and craniofacial development. Three transcript variants have been described for this gene, however, the full length nature of one variant has not been described. Studies of the two splice variants revealed that one encoded isoform functions as a repressor of the beta-globin gene while the other isoform lacks that function. [provided by RefSeq, Jul 2008] (NCBI Entrez Gene Database, 1748)

Genes (3):
DLX4, HBB, TGFB1
